# KLHL18

Organism: Homo sapiens
Source: miEAA, NPInter mature

microRNAs (8):
- hsa-miR-1233-3p
- hsa-miR-2110
- hsa-miR-32-3p
- hsa-miR-339-3p
- hsa-miR-4266
- hsa-miR-491-3p
- hsa-miR-921
- hsa-miR-92a-1-5p
